primary autosomal recessive microcephaly 7
Homo sapiens, Rat Genome Database disease ontology annotations

A primary autosomal recessive microcephaly that has material basis in homozygous or compound heterozygous mutation in the STIL gene on chromosome 1p33.

Identifier: DOID:0070278
Synonyms: MCPH7; STIL-related condition
Parent terms: is a autosomal recessive primary microcephaly
Evidence codes: EXP inferred from experiment; IAGP association of genotype and phenotype

Genes annotated directly (1):
- STIL (STIL centriolar assembly protein): EXP from CTD; IAGP from ClinVar; IAGP from OMIM; 8 more
